Organism: Drosophila melanogaster
Source: Gene Ontology annotations
Aspect: biological process
Evidence codes: IMP mutant phenotype

Genes annotated directly (2):
- pros (prospero): acts upstream of, IMP PMID:20660276
- HDAC1 (Histone deacetylase 1): acts upstream of, IMP PMID:20660276

Further genes annotated to more specific terms (5):
bif btl Fmr1 tap Ythdf

GO term: negative regulation of axonogenesis
Any process that stops, prevents, or reduces the frequency, rate or extent of axonogenesis.
Identifier: GO:0050771
Synonyms: down regulation of axonogenesis; down-regulation of axonogenesis; downregulation of axonogenesis
Parent terms: is a negative regulation of neuron projection development; is a negative regulation of neurogenesis; is a regulation of axonogenesis
Regulates: negatively regulates axonogenesis
Child terms with annotated genes: negative regulation of axon extension (5)
